# MP_MICROGLIOSIS

Organism: Mus musculus
Source: MSigDB 2026.2.Mm, Mammalian Phenotype Ontology

a proliferation or spread of microglia in the area of a degenerative lesion or damaged tissue

Members (58):
- 1600014C10Rik (RIKEN cDNA 1600014C10 gene)
- Abhd12 (abhydrolase domain containing 12)
- Adar (adenosine deaminase, RNA-specific)
- App (amyloid beta precursor protein)
- Arsg (arylsulfatase G)
- Atp1a3 (ATPase, Na+/K+ transporting, alpha 3 polypeptide)
- Cd40lg (CD40 ligand)
- Cers6 (ceramide synthase 6)
- Chsy1 (chondroitin sulfate synthase 1)
- Clcn7 (chloride channel, voltage-sensitive 7)
- Csf1r (colony stimulating factor 1 receptor)
- Cx3cr1 (C-X3-C motif chemokine receptor 1)
- Drd2 (dopamine receptor D2)
- Echs1 (enoyl Coenzyme A hydratase, short chain, 1, mitochondrial)
- Epg5 (ectopic P-granules 5 autophagy tethering factor)
- Ercc2 (excision repair cross-complementing rodent repair deficiency, complementation group 2)
- Ercc6 (excision repair cross-complementing rodent repair deficiency, complementation group 6)
- Ercc8 (excision repaiross-complementing rodent repair deficiency, complementation group 8)
- Fam161a (family with sequence similarity 161, member A)
- Fam76b (family with sequence similarity 76, member B)
- Gjc2 (gap junction protein, gamma 2)
- Gns (glucosamine (N-acetyl)-6-sulfatase)
- Grn (granulin)
- Hgsnat (heparan-alpha-glucosaminide N-acetyltransferase)
- Hsd17b4 (hydroxysteroid (17-beta) dehydrogenase 4)
- Htt (huntingtin)
- Impg2 (interphotoreceptor matrix proteoglycan 2)
- Lrrk2 (leucine-rich repeat kinase 2)
- Mapt (microtubule-associated protein tau)
- Mdga2 (MAM domain containing glycosylphosphatidylinositol anchor 2)
- Mfsd8 (major facilitator superfamily domain containing 8)
- Ndufs4 (NADH:ubiquinone oxidoreductase core subunit S4)
- Npc1 (NPC intracellular cholesterol transporter 1)
- Nxnl1 (nucleoredoxin-like 1)
- Ogg1 (8-oxoguanine DNA-glycosylase 1)
- Parl (presenilin associated, rhomboid-like)
- Plp1 (proteolipid protein (myelin) 1)
- Ppt1 (palmitoyl-protein thioesterase 1)
- Prelp (proline arginine-rich end leucine-rich repeat)
- Psap (prosaposin)
- Rho (rhodopsin)
- Rsph9 (radial spoke head 9 homolog (Chlamydomonas))
- Scarb2 (scavenger receptor class B, member 2)
- Scyl1 (SCY1-like 1 (S. cerevisiae))
- Slc20a2 (solute carrier family 20, member 2)
- Slc25a46 (solute carrier family 25, member 46)
- Slc33a1 (solute carrier family 33 (acetyl-CoA transporter), member 1)
- Slc6a8 (solute carrier family 6 (neurotransmitter transporter, creatine), member 8)
- Slc9a6 (solute carrier family 9 (sodium/hydrogen exchanger), member 6)
- Snca (synuclein, alpha)
- Sod1 (superoxide dismutase 1, soluble)
- Tardbp (TAR DNA binding protein)
- Tnfrsf1b (tumor necrosis factor receptor superfamily, member 1b)
- Trib2 (tribbles pseudokinase 2)
- Tspan2 (tetraspanin 2)
- Vps35 (VPS35 retromer complex component)
- Wwox (WW domain-containing oxidoreductase)
- Zfp106 (zinc finger protein 106)

Exact source: MP:0008918
